Relations of Homo sapiens PPAT in MSigDB transcription factor motif sets, through Pathway Commons

PPAT has its expression controlled by ARNT; FOXA1; FOXO4; MAX; MYC; MYCN; REPIN1; TFAP4.